Organism: Caenorhabditis elegans
Source: Gene Ontology annotations
Aspect: biological process
Evidence codes: IBA biological aspect of ancestor

Genes annotated directly (1):
- ubh-4 (Ubiquitin carboxyl-terminal hydrolase ubh-4): involved in, IBA

Further genes annotated to more specific terms (62):
air-2, apc-1, apc-11, apc-2, atx-2, atz-1, bir-1, bmk-1, bub-1, bub-3, csc-1, csnk-1, cul-2, cyb-3, czw-1, dpff-1, efa-6, elc-1, emb-27, emb-30, etc-1, F45F2.10, fzy-1, gfi-3, ham-3,
him-19, knl-1, knl-3, lcmt-1, let-526, mat-1, mat-3, mel-26, ndc-80, nmad-1, npp-13, npp-3, pbrm-1, phf-10, pot-1, pot-2, ppfr-1, ppk-1, rbx-1, rod-1, rtel-1, san-1, scc-2, snfc-5, spdl-1,
such-1, swsn-1, swsn-2.2, swsn-3, swsn-4, swsn-6, swsn-7, swsn-9, tim-1, zwl-1, zyg-1, zyg-11

GO term: regulation of chromosome organization
Any process that modulates the frequency, rate or extent of a process involved in the formation, arrangement of constituent parts, or disassembly of a chromosome.
Identifier: GO:0033044
Synonyms: regulation of chromosome organisation
Parent terms: is a regulation of organelle organization
Regulates: regulates chromosome organization
Child terms with annotated genes: regulation of sister chromatid cohesion (1); regulation of telomere maintenance (4); regulation of sister chromatid segregation (49); regulation of chromosome condensation (2); regulation of synaptonemal complex assembly (2); regulation of kinetochore assembly (4); negative regulation of chromosome organization (10); positive regulation of chromosome organization (10)
